# hsa-miR-181c

Organism: Homo sapiens
Source: Harmonizome dataset TargetScan Predicted Nonconserved microRNA Targets
Set type: microRNA
Association: target gene-microRNA associations predicted using nonconserved miRNA seed sequences
Measurement: association by computational motif search

Genes (431):
ZNF844, EMB, PARP11, ETFBKMT, CPOX, SLC38A11, LEFTY2, AHCTF1, LCTL, ADAM28, ZNF439, RFC1, GPRIN3, MUC7, TPRX1, PSRC1, BBS7, PRPF18, POMC, ZNF140, SSB, TREML4, TIA1, TMEM45A, HRH1,
HYAL4, TNK1, RAB3GAP1, OGFRL1, ZNF479, HEATR3, NR3C1, SYT16, THOC7, PEX13, ANKUB1, DARS1, KIAA0825, IL25, NSUN7, GANC, TAF1A, HDIP1, SS18L2, KCTD3, ZNF823, SPTLC1, TET2, NELFA, AK9,
CDKN3, ACSM2B, TMEM87B, AKT3, ZSCAN23, SPP1, TMEM242, G2E3, DHX29, ZNF559, ATF1, ZNF14, DYNC2H1, ZNF266, MORC3, PCDHA1, DDX60L, PPP5D1P, MICU3, DCLK3, MRPS35, GPR83, CD1E, HAO1, UBE2D1,
KHDC1, ZNF382, NUDT19, ZNF83, ARHGEF38, OR51E2, CHMP2B, DIRAS3, DGKH, ZNF781, PRLR, ITGA2, OOSP2, DCN, NDUFAF4, SVIP, RBIS, SAMD12, ZSWIM2, BOLL, ZNF326, PRR27, KLLN, IFT57, SLC3A1,
ASPH, ARL5B, SLC22A15, SRI, SULT1C2, TMEM14A, EYS, MELK, ZNF626, ZNF229, CTNNA1, OXGR1, MS4A1, CDCA4, TNFSF4, DISC1, AASDHPPT, PTPN22, LPCAT2, ZNF700, TMEM87A, GTF2H2, STARD4, IFNA4, MRPL13,
NOTCH4, ZNF563, PURG, ARAP2, EXOC5, YPEL1, IFNA17, RPAP2, HSD3B1, RAB3IP, CFAP300, C1orf50, HLTF, FHAD1, H2AZ2, ZNF217, PLET1, LIG4, ACYP1, RIOX2, TGFBRAP1, MDH1B, BAG2, CCDC25, TMEM123,
ZNF850, BCLAF3, VBP1, PET117, NLRP8, TNFSF11, TAS2R20, ZNF441, BCHE, ZNF594, DPPA3, THUMPD3, CEP120, FAS, WASHC5, ZFAND4, AIRIM, EFS, TNFAIP6, ZFP91, ZNF181, ZNF799, DNAH8, IL2, RUFY2,
KMO, KRABD4, IFT81, SYNE1, VPS13A, ASAH2, MAGEA4, TECRL, DDX3Y, ZNF124, COXFA4L3, MATN3, FKBP1A, TTF1, BANK1, ZNF780B, C19orf12, SLC5A9, RNF115, MTAP, NEK2, FPR3, MIA2, NANP, ZMYM1,
ZNF510, PAK6-AS1, CALCRL, DNAJB14, PNRC2, IL1RAP, SLC25A32, PER3, ZNF443, GSTCD, CCDC88C, PSG11, SAMD9L, TAF5L, CD48, ANKEF1, PPP1R3C, PSMC2, MYH15, AGT, CDKN2AIP, IPO7, VCAM1, ZNF283, TGFBI,
SLC22A3, INPP4A, PSG3, OSBPL2, PHF20L1, SLC5A8, BBIP1, PSG5, PSG9, C11orf87, DMGDH, NRAS, VCY1B, FBXO5, TOM1L1, FRMD7, LTV1, WDR33, CREB3, CCDC14, PROM2, CLEC3A, LAMA1, TMEM131, CAPRIN1,
TADA1, TSPAN8, ZNF277, VCY, CCDC144NL, PRH2, MTX2, TCERG1, RASSF6, HOXD3, MRPS16, PLSCR5, EREG, GTF2H2C, MTARC2, GPATCH11, TMEM26, IL22RA2, GOLGA8A, SEMA3C, CYB561D1, GOLGA8B, AFG1L, GTSE1, CCT8L2,
COQ2, C12orf56, INPP4B, STEAP4, CFAP47, FAM3B, CEP41, AASS, RGPD1, OCIAD1, GOLGA6L9, GOLGA6L10, SUCLG2, VCX3A, MTMR1, SELENOT, ITPR2, DPY19L1, PPP2R5C, CARF, VCX3B, ACP1, PUDP, MFSD8, ZNF780A,
CLVS1, WDR36, CDS1, VCX2, PABPC5, MED20, ZBTB2, GALNT3, ZNF44, LAS1L, BRAP, KRTAP4-5, PF4V1, VCX, B3GALT1, ZNF454, LY75-CD302, TP63, LAMP2, COIL, BMP2K, ONECUT2, PGPEP1L, FUCA1, CD302,
GJB6, SPATS2L, PLA2G4A, LRRFIP1, HK2, XPNPEP3, PLXNC1, ABCA13, HSF2, PSPC1, SYNRG, DLGAP1, USH2A, ZNF575, SLC4A8, CFAP161, CNTNAP4, AKAP4, SLC35G2, SCOC, IFT74, SPOCK1, SNX5, GIMAP1, SORD,
KDELR3, PLG, NTS, TSHR, FRMD8, PRSS16, POLR1F, PCNP, DEK, PAM, ZXDC, ABHD13, LANCL2, KL, SMIM18, STX7, WASF1, ZNF440, CNOT4, EXOC2, IMPG1, CLDN10, MAP2K4, TMPRSS11BNL, CD46,
DCLK1, TRDMT1, TMEM33, PTPDC1, PAXBP1, PCNX4, ST6GALNAC3, SH2D4A, GLDN, DSE, ERMAP, PCID2, MLLT10, CALHM4, ACMSD, IRF8, ZNF268, NCR2, RRP15, TNFSF10, CETN3, NEMP1, REPS2, CNTNAP3, CLDN8,
SLC25A24, RFC3, C5orf47, ZNF677, OSBPL3, DDX52, ZNF674, ACAD8, PDE5A, PDZD11, LEPR, LOC100507462, WIF1, CYP11B1, ZNF74, GHITM, PRR20B, HIGD2A, HSPA1L, LOC728392, SERTM1, GP5, ALG10, FBXO34, GTPBP3,
PRR20E, SMLR1, TSPYL4, PRR20D, PRR20C, PRR20A

Link: http://www.targetscan.org/cgi-bin/targetscan/vert_70/targetscan.cgi?mirg=hsa-miR-181c
